GO term: p38MAPK cascade
Species: Macaca mulatta
Database: Gene Ontology annotations
Description: A MAPK cascade containing at least the p38MAPK (MAPK14) MAP kinase, or Hog1 in yeast. It starts with the activation of a MAP3K, and the consecutive activation of a MPK2K and of p38MAPK. The cascade can also contain an additional tier: the upstream MAP4K. The kinases in each tier phosphorylate and activate the kinases in the downstream tier. The p38MAPK cascade is activated by stress signals, including hyperosmolarity, as well as by G protein-coupled receptors, growth factors, and cytokines, and results in cellular responses such as cell proliferation, cell differentiation, apoptosis and inflammation.
Identifier: GO:0038066
Synonyms: p38 cascade; p38 MAPK cascade
Parent terms: is a MAPK cascade
Aspect: biological process
Evidence codes: IBA biological aspect of ancestor; IEA electronic annotation

Genes annotated directly (4):
- MAP3K15 (mitogen-activated protein kinase kinase kinase 15): involved in, IBA
- MAP3K4 (mitogen-activated protein kinase kinase kinase 4): involved in, IBA
- MAP3K6 (mitogen-activated protein kinase kinase kinase 6): involved in, IBA
- MAP3K5 (mitogen-activated protein kinase kinase kinase 5): involved in, IEA; IBA

Genes annotated directly: involved in, IEA (9):
ZFP36L1, ZFP36, MAPK14, MAP3K20, MAP3K7, ATF2, MAP2K6, MAP2K3, MAPK11
